# regulation of DNA repair

Organism: Candidozyma auris
Source: Gene Ontology annotations
Aspect: biological process
Evidence codes: IEA electronic annotation

Any process that modulates the frequency, rate or extent of DNA repair.

Genes annotated directly (2):
- B9J08_002059: acts upstream of or within, IEA
- HRR25 (serine/threonine protein kinase HRR25): acts upstream of or within, IEA

Further genes annotated to more specific terms (2):
B9J08_005013, B9J08_001562

Identifier: GO:0006282
Parent terms: is a regulation of DNA metabolic process; is a regulation of cellular response to stress
Regulates: regulates DNA repair
Child terms with annotated genes: positive regulation of DNA repair (2)
